# pCDPK1/TgCDPK1-IN-3

Organism: Homo sapiens
Source: Probes & Drugs

Targets (14):
- ABL1 (ABL proto-oncogene 1, non-receptor tyrosine kinase): biochemical pActivity 6.39
- CDPK1: biochemical pActivity 8.44
- EGFR (epidermal growth factor receptor): biochemical pActivity 6.02
- EPHB4 (EPH receptor B4): biochemical pActivity 4.0
- HCK (HCK proto-oncogene, Src family tyrosine kinase): biochemical pActivity 6.82
- KDR (kinase insert domain receptor): biochemical pActivity 6.15
- MTOR (mechanistic target of rapamycin kinase): biochemical pActivity 6.34
- PIK3CA (phosphatidylinositol-4,5-bisphosphate 3-kinase catalytic subunit alpha): biochemical pActivity 6.19
- PIK3CB (phosphatidylinositol-4,5-bisphosphate 3-kinase catalytic subunit beta): biochemical pActivity 6.07
- PIK3CD (phosphatidylinositol-4,5-bisphosphate 3-kinase catalytic subunit delta): biochemical pActivity 7.43
- PIK3CG (phosphatidylinositol-4,5-bisphosphate 3-kinase catalytic subunit gamma): biochemical pActivity 6.2
- PRKDC (protein kinase, DNA-activated, catalytic subunit): biochemical pActivity 6.46
- PRKG1 (protein kinase cGMP-dependent 1): biochemical pActivity 8.44
- SRC (SRC proto-oncogene, non-receptor tyrosine kinase): biochemical pActivity 6.66
